Organism: Saccharomyces cerevisiae S288C
Source: Alliance of Genome Resources disease annotations
Evidence codes: IEA electronic annotation; IMP mutant phenotype; ISS sequence or structural similarity

Associated genes (6):
- SHH3 (protein SHH3): implicated via orthology, IEA based on SDHC (Hsa)
- SET2 (histone methyltransferase SET2): implicated via orthology, IEA based on SETD2 (Hsa)
- SDH1 (succinate dehydrogenase flavoprotein subunit SDH1): implicated, IMP PMID:28724664; ISS based on SDHA (Hsa) PMID:28724664
- SDH3 (succinate dehydrogenase cytochrome b subunit SDH3): implicated via orthology, IEA based on SDHC (Hsa)
- EST2 (telomerase reverse transcriptase): implicated via orthology, IEA based on TERT (Hsa)
- SDH2 (succinate dehydrogenase iron-sulfur protein subunit SDH2): implicated via orthology, IEA based on SDHB (Hsa)

Further genes annotated to more specific terms (3):
SDH4, TIM18, SHH4

Disease: gastrointestinal stromal tumor
All tumors in the GASTROINTESTINAL TRACT arising from mesenchymal cells (MESODERM) except those of smooth muscle cells (LEIOMYOMA) or Schwann cells (SCHWANNOMA).
Identifier: DOID:9253
Synonyms: GANT; gastrointestinal stromal neoplasm; gastrointestinal stromal neoplasms; Gastrointestinal Stromal Sarcoma; gastrointestinal stromal tumors; gastrointestinal stromal tumour
Parent terms: is a gastrointestinal system cancer; is a Connective Tissue Neoplasms; is a Gastrointestinal Neoplasms
Child terms with annotated genes: Carney-Stratakis syndrome (6)
